negative regulation of mammary gland epithelial cell proliferation
Homo sapiens, Gene Ontology annotations

Any process that stops, prevents or reduces the rate or extent of mammary gland epithelial cell proliferation.

Identifier: GO:0033600
Synonyms: down regulation of mammary gland epithelial cell proliferation; down-regulation of mammary gland epithelial cell proliferation; downregulation of mammary gland epithelial cell proliferation
Parent terms: is a regulation of mammary gland epithelial cell proliferation; is a negative regulation of epithelial cell proliferation; is a negative regulation of multicellular organismal process
Regulates: negatively regulates mammary gland epithelial cell proliferation
Aspect: biological process
Evidence codes: IDA direct assay; IMP mutant phenotype

Genes annotated directly (3):
- BRCA2 (BRCA2 DNA repair associated): involved in, IDA PMID:15930293
- GATA3 (GATA binding protein 3): involved in, IDA PMID:19483726
- ROBO1 (roundabout guidance receptor 1): involved in, IMP PMID:18829537
